ZIC5 (Zic family zinc finger 5)
Homo sapiens, ChEA3, ARCHS4 co-expression library

Content: the 300 genes whose expression follows the factor's most closely across public RNA-seq samples

Co-expressed genes (300):
ZIC2, SKOR2, SP8, USP44, VRTN, POLR3G, TERF1, SLC16A1, LIN28A, SALL2, CECR2, TRIM71, L1TD1, SEPHS1, LARP7, FOXF2, POU5F1B, FZD7, SEMA6A, CNMD, IGF2BP1, PHC1, CDC25A, PSIP1, CRIPTO,
DNMT3B, SINHCAF, CYP2S1, LRRN1, JARID2, ZIC3, DPPA4, ZSCAN10, SLC7A3, TCF7L1, NLGN4X, IGF2BP3, CBX2, ZFP42, KNOP1, HESX1, APELA, SOX2, PAICS, GPC4, PODXL, SALL4, HHLA1, HELLS, RBPMS2,
RCOR2, HMGB3, SNRPF, JADE1, FGFR1, NASP, LOC102724560, ANKRD18CP, SMARCC1, C13orf42, VASH2, QSER1, PTMA, EPHA1, NPM1, NR6A1, SOX12, TEAD2, PAWR, HNRNPA1, ABHD12B, SET, MSH2, LIN28B, RPL39L,
SMO, BEND3, GULP1, DHFR, RCC2, IPO5, AASS, SFRP1, IL17RD, NLN, GPR176, CACHD1, FOXD3, CD24, ROR1, ACVR2B, PARP1, UGP2, CBX1, PRDM14, ANOS1, GLI2, CLDN6, MYH10, SNRPD1,
NUCKS1, SERBP1, ENAH, ADAMTS19, LDHB, SLIRP, CHAF1A, MFAP2, ERVMER34-1, NANOG, COL26A1, GINS1, GJC1, HSPE1, KLHL23, RND2, SSB, SNRPN, LRRK1, AUTS2, CSRP2, SFRP2, ZNF281, ARID3B, NAP1L1,
ADGRL2, FOXB2, XRCC5, G3BP1, KLHDC7A, ZIC1, RAN, TENT5B, POU5F1, H2AZ1, CKS2, KPNB1, MTA3, FRAS1, HDAC2, FBN3, YWHAE, KHDRBS1, HNRNPD, FEZF1, RRAS2, MAD2L1, ALDH7A1, HIP1, BUB1B,
WDHD1, UQCRH, CHEK1, SUMO2, CTBP2, VANGL2, HNRNPA2B1, DEK, ZNF48, TMEM97, ZNF423, ZIC4, PPAT, MSH6, POU2F1, FKBP3, PFAS, BCAT1, PHGDH, ZNF532, HNRNPAB, CACNG7, MIS18A, PSAT1, HES3,
BUB1, ZNF738, DHX33, DSCC1, LAPTM4B, JPT2, SALL1, CRIPTO3, NIPSNAP1, MCM3, MT-CO2, SSBP1, TET1, PLA2G3, TICRR, RAD51AP1, PELP1, CDC6, USP9X, TCOF1, ZNF219, ADGRL1, HSPD1, OTX2, CA14,
RPL36A, HMGB1, PIMREG, CKS1B, IGF2BP2, LRAT, ADD2, LMNB2, EFS, PLEKHG4B, XPO1, RPL41, PRPF40A, H3-3A, RPS27, KIF26A, GJA1, ILF3, WWC2, COL4A6, NDUFB4, SKA3, AKIRIN1, NDUFS5, PHF21B,
FBXL19, STAU1, GINS2, NT5DC2, ERH, TRIM24, GABRB3, UGT3A2, SEM1, SUPT16H, TMSB15A, NKAIN1, BPTF, SNRPG, PCGF2, HSP90AB1, GLI3, CNTNAP2, OR7E12P, COX7C, AIF1L, CDC7, PHC1P1, SDK2, HNRNPA0,
PTPRG, AK4, CCNG1, MT-ATP8, RRP1B, KIF20B, SYT6, DLGAP5, HNRNPU, CHML, CENPV, CBX5, TIMELESS, FZD3, UNG, HMMR, HNRNPA3, PCLAF, MEX3D, ANXA11, DESI2, CCNB1IP1, NUP205, CENPW, CDCA2,
TUBB, U2SURP, ABRACL, MDN1, NKX1-2, CIB2, DNA2, CNIH4, CENPU, LARS1, DNMT3A, SALL3, MEX3A, TMEFF1, E2F3, GTF3C4, KDM1A, HIC2, MVP, SFPQ, NDC1, CSE1L, ZNF589, ORC1, RPL35A
